# chloride ion homeostasis

Organism: Homo sapiens
Source: Harmonizome dataset GO Biological Process Annotations 2023
Set type: biological process
Association: gene-biological process associations from curated gene annotations
Measurement: association by literature curation

Any process involved in the maintenance of an internal steady state of chloride ions within an organism or cell. (Gene Ontology, GO_0055064)

Genes (10):
- CA12 (carbonic anhydrase 12)
- SLC12A1 (solute carrier family 12 member 1)
- SLC12A2 (solute carrier family 12 member 2)
- SLC12A3 (solute carrier family 12 member 3)
- SLC12A4 (solute carrier family 12 member 4)
- SLC12A5 (solute carrier family 12 member 5)
- SLC12A6 (solute carrier family 12 member 6)
- SLC12A7 (solute carrier family 12 member 7)
- SLC12A8 (solute carrier family 12 member 8)
- SLC12A9 (solute carrier family 12 member 9)

Link: http://amigo.geneontology.org/amigo/term/GO_0055064
